tRNA export from nucleus
Arabidopsis thaliana, Gene Ontology annotations

The directed movement of tRNA from the nucleus to the cytoplasm.

Identifier: GO:0006409
Synonyms: tRNA export from cell nucleus; tRNA export out of nucleus; tRNA transport from nucleus to cytoplasm; tRNA-nucleus export
Parent terms: is a RNA export from nucleus; is a tRNA transport
Child terms with annotated genes: tRNA re-export from nucleus (1)
Aspect: biological process
Evidence codes: IDA direct assay; IEA electronic annotation; IGI genetic interaction

Genes annotated directly (2):
- CTEXP (kinase family with ARM repeat domain-containing protein): acts upstream of or within, IDA
- PSD (ARM repeat superfamily protein): acts upstream of or within, IGI with SGD:S000001688 PMID:12913168 | involved in, IEA
